Relations of Homo sapiens SYT11 in curated interaction databases, through Pathway Commons

SYT11 interacts with ACVR1B (BioGRID) [PMID 33961781]; AMDHD1 (BioGRID) [PMID 33961781]; APPBP2 (IntAct/BioGRID/HPRD) [PMID 16189514, 19060904]; ATP13A2 (IntAct/BioGRID) [PMID 22645275]; ATP2B4 (BioGRID) [PMID 33961781]; CSNK1A1 (IntAct) [PMID 12062430]; DDR1 (BioGRID) [PMID 33961781]; FMR1 (IntAct) [PMID 31413325]; GPR35 (IntAct/BioGRID) [PMID 28298427]; IFITM1 (BioGRID) [PMID 34709727]; JAK1 (BioGRID) [PMID 33961781]; LRP10 (BioGRID) [PMID 33961781]; NTRK1 (BioGRID) [PMID 25921289]; PDLIM5 (BioGRID) [PMID 26186194, 33961781]; PDLIM7 (IntAct/BioGRID) [PMID 26186194, 28514442, 33961781]; PRKAR1B (BioGRID) [PMID 26186194, 33961781]; PRKN (IntAct/BioGRID/HPRD) [PMID 12925569, 32814053]; PTPRF (BioGRID) [PMID 33961781]; PTPRS (BioGRID) [PMID 33961781]; RHOU (BioGRID) [PMID 31871319]; SGTA (IntAct/BioGRID) [PMID 21516116, 25416956, 32296183]; SGTB (IntAct/BioGRID) [PMID 32296183]; SLC20A1 (BioGRID) [PMID 33961781]; SYNCRIP (HPRD) [PMID 10734137]; TNFRSF10B (BioGRID) [PMID 33961781].
SYT11 interacts with TRIM67 (BioGRID) [PMID 36215168]; TTC1 (IntAct/BioGRID) [PMID 26186194, 28514442, 33961781]; UBE2O (BioGRID) [PMID 26186194]; ZBTB20 (BioGRID) [PMID 33961781].